# BMPR1B (bone morphogenetic protein receptor type 1B)

Organism: Homo sapiens
Source: KEA3, PhosphoNetworks.rawKSI library
Content: substrates found on protein microarrays (PhosphoNetworks)

Substrates (88):
- NOL7 (nucleolar protein 7)
- SOX10 (SRY-box transcription factor 10)
- BPNT1 (3'(2'), 5'-bisphosphate nucleotidase 1)
- FEV (FEV transcription factor, ETS family member)
- MIS18BP1 (MIS18 binding protein 1)
- NDUFB4 (NADH:ubiquinone oxidoreductase subunit B4)
- ARHGAP20 (Rho GTPase activating protein 20)
- KHDRBS2 (KH RNA binding domain containing, signal transduction associated 2)
- NUP133 (nucleoporin 133)
- RIPK3 (receptor interacting serine/threonine kinase 3)
- GPBP1L1 (GC-rich promoter binding protein 1 like 1)
- PHB2 (prohibitin 2)
- FGR (FGR proto-oncogene, Src family tyrosine kinase)
- SSBP4 (single stranded DNA binding protein 4)
- MDFI (MyoD family inhibitor)
- UPK3A (uroplakin 3A)
- ABI2 (abl interactor 2)
- WWP1 (WW domain containing E3 ubiquitin protein ligase 1)
- MLX (MAX dimerization protein MLX)
- ERF (ETS2 repressor factor)
- MDM4 (MDM4 regulator of p53)
- RAD51 (RAD51 recombinase)
- ZIC4 (Zic family zinc finger 4)
- BFAR (bifunctional apoptosis regulator)
- DAZAP1 (DAZ associated protein 1)
- EIF4A3 (eukaryotic translation initiation factor 4A3)
- ZSCAN20 (zinc finger and SCAN domain containing 20)
- NFATC4 (nuclear factor of activated T cells 4)
- IFI27 (interferon alpha inducible protein 27)
- PTBP1 (polypyrimidine tract binding protein 1)
- AVEN (apoptosis and caspase activation inhibitor)
- SFMBT1 (Scm like with four mbt domains 1)
- WDR45B (WD repeat domain 45B)
- ZBED1 (zinc finger BED-type containing 1)
- NEUROD1 (neuronal differentiation 1)
- RSBN1 (round spermatid basic protein 1)
- CXXC1 (CXXC finger protein 1)
- SMUG1 (single-strand-selective monofunctional uracil-DNA glycosylase 1)
- HPCA (hippocalcin)
- PHKG2 (phosphorylase kinase catalytic subunit gamma 2)
- MAGEA12 (MAGE family member A12)
- CEP43 (centrosomal protein 43)
- DNAJB2 (DnaJ heat shock protein family (Hsp40) member B2)
- GRK5 (G protein-coupled receptor kinase 5)
- OTUD7B (OTU deubiquitinase 7B)
- MAX (MYC associated transcriptional regulator X)
- OLIG3 (oligodendrocyte transcription factor 3)
- MAPK7 (mitogen-activated protein kinase 7)
- CHEK2 (checkpoint kinase 2)
- MATR3 (matrin 3)
- RBM46 (RNA binding motif protein 46)
- EZH1 (enhancer of zeste 1 polycomb repressive complex 2 subunit)
- PBX2 (PBX homeobox 2)
- MTA1 (metastasis associated 1)
- ASAP3 (ArfGAP with SH3 domain, ankyrin repeat and PH domain 3)
- CSNK1G2 (casein kinase 1 gamma 2)
- CRY1 (cryptochrome circadian regulator 1)
- STK16 (serine/threonine kinase 16)
- POLR2D (RNA polymerase II subunit D)
- CTTN (cortactin)
- POLR3D (RNA polymerase III subunit D)
- PRDM1 (PR/SET domain 1)
- HSFX1 (heat shock transcription factor family, X-linked 1)
- MLLT1 (MLLT1 super elongation complex subunit)
- MYRF (myelin regulatory factor)
- NCBP2 (nuclear cap binding protein subunit 2)
- ZNF597 (zinc finger protein 597)
- RXRG (retinoid X receptor gamma)
- MXD1 (MAX dimerization protein 1)
- DRAM1 (DNA damage regulated autophagy modulator 1)
- PRIM2 (DNA primase subunit 2)
- SOX30 (SRY-box transcription factor 30)
- ZDHHC11 (zDHHC palmitoyltransferase 11)
- NUP107 (nucleoporin 107)
- CAMKK1 (calcium/calmodulin dependent protein kinase kinase 1)
- PDS5A (PDS5 cohesin associated factor A)
- SSBP3 (single stranded DNA binding protein 3)
- HCLS1 (hematopoietic cell-specific Lyn substrate 1)
- TOX (thymocyte selection associated high mobility group box)
- KLHL25 (kelch like family member 25)
- NOC2L (NOC2 like nucleolar associated transcriptional repressor)
- RUNX1T1 (RUNX1 partner transcriptional co-repressor 1)
- CSRP3 (cysteine and glycine rich protein 3)
- CSTF2T (cleavage stimulation factor subunit 2 tau variant)
- ZNF606 (zinc finger protein 606)
- SMAD3 (SMAD family member 3)
- GADD45A (growth arrest and DNA damage inducible alpha)
- ORC1 (origin recognition complex subunit 1)
